Transcription factor: ZSCAN22 (zinc finger and SCAN domain containing 22) (part 1 of 3)
Species: Homo sapiens
Database: TFLink, small- and large-scale evidence

Targets (9718):
A4GALT, AAAS, AACS, AAGAB, AAMDC, AAMP, AAR2, AARD, AARS1, AARS2, AARSD1, AASDH, AASDHPPT, AATF, ABAT, ABCA2, ABCA3, ABCA7, ABCB10, ABCB7, ABCB8, ABCB9, ABCC3, ABCC4, ABCC5,
ABCD1, ABCD3, ABCD4, ABCF1, ABCF2, ABCF3, ABCG1, ABCG2, ABHD10, ABHD11, ABHD12, ABHD13, ABHD15, ABHD16A, ABHD17A, ABHD18, ABHD2, ABHD6, ABHD8, ABI1, ABI2, ABITRAM, ABL2, ABLIM1, ABLIM2,
ABLIM3, ABR, ABRACL, ABRAXAS1, ABRAXAS2, ABT1, ABTB2, ABTB3, ACAA1, ACACA, ACAD10, ACAD11, ACAD8, ACADM, ACADS, ACADSB, ACADVL, ACAP3, ACAT1, ACAT2, ACBD3, ACBD4, ACBD5, ACBD7, ACCS,
ACD, ACE, ACER2, ACHE, ACIN1, ACKR3, ACLY, ACO1, ACOT11, ACOT13, ACOT2, ACOT7, ACOT8, ACOX1, ACOX2, ACOX3, ACP2, ACP6, ACSBG2, ACSF3, ACSL1, ACSL3, ACSL4, ACSM3, ACSS1,
ACSS2, ACSS3, ACTB, ACTBL2, ACTG1, ACTL6A, ACTL6B, ACTMAP, ACTN1, ACTN2, ACTN3, ACTN4, ACTR10, ACTR1A, ACTR2, ACTR3, ACTR6, ACVR1, ACVR1B, ACVR1C, ACVRL1, ACY1, ACYP1, ACYP2, ADAM10,
ADAM11, ADAM15, ADAM17, ADAM19, ADAM22, ADAM9, ADAMTS1, ADAMTS10, ADAMTS15, ADAMTS19, ADAMTS3, ADAMTS5, ADAMTS6, ADAMTS9, ADAMTSL5, ADAP2, ADAR, ADARB2, ADAT2, ADAT3, ADCK1, ADCK2, ADCK5, ADCY6, ADCYAP1R1,
ADD1, ADD2, ADD3, ADGRA1, ADGRA2, ADGRA3, ADGRE3, ADGRF2P, ADGRF3, ADGRG1, ADGRG6, ADGRL1, ADGRL2, ADGRV1, ADHFE1, ADIPOR1, ADIPOR2, ADISSP, ADK, ADM, ADNP, ADO, ADPGK, ADPRM, ADPRS,
ADRA1A, ADRA1B, ADRM1, ADSL, ADSS2, AEBP2, AEN, AFDN, AFF1, AFF4, AFG1L, AFG2A, AFG2B, AFG3L2, AFMID, AFTPH, AGA, AGAP1, AGAP2, AGAP3, AGBL5, AGFG1, AGFG2, AGGF1, AGK,
AGO1, AGO3, AGPAT1, AGPAT4, AGPAT5, AGPS, AGTPBP1, AGTR1, AHCTF1, AHCY, AHCYL1, AHCYL2, AHDC1, AHI1, AHNAK, AHSA1, AIDA, AIFM1, AIG1, AIMP1, AIMP2, AIRIM, AJUBA, AK2, AK3,
AK4, AK6, AK9, AKAP1, AKAP10, AKAP13, AKAP17A, AKAP19, AKAP3, AKAP7, AKAP8, AKAP8L, AKAP9, AKIP1, AKIRIN1, AKNA, AKR1A1, AKR1B1, AKR1D1, AKR7A2, AKT1S1, AKT2, AKTIP, ALCAM, ALDH16A1,
ALDH1A2, ALDH1L1, ALDH3A2, ALDH3B1, ALDH4A1, ALDH6A1, ALDH7A1, ALDOA, ALG1, ALG10, ALG10B, ALG11, ALG12, ALG13, ALG14, ALG2, ALG3, ALG5, ALG8, ALKBH1, ALKBH3, ALKBH4, ALKBH5, ALKBH6, ALKBH7,
ALKBH8, ALMS1, ALOX12B, ALS2, ALX4, ALYREF, AMBRA1, AMD1, AMER1, AMIGO2, AMMECR1, AMMECR1L, AMN1, AMOT, AMOTL1, AMPD2, AMPD3, AMPH, AMZ2, ANAPC1, ANAPC11, ANAPC13, ANAPC15, ANAPC16, ANAPC2,
ANAPC4, ANAPC5, ANGEL1, ANGEL2, ANGPT2, ANGPTL2, ANGPTL6, ANK1, ANK2, ANK3, ANKEF1, ANKFY1, ANKH, ANKHD1, ANKHD1-EIF4EBP3, ANKLE2, ANKMY1, ANKMY2, ANKRD10, ANKRD11, ANKRD13A, ANKRD13B, ANKRD13D, ANKRD16, ANKRD17,
ANKRD18A, ANKRD18B, ANKRD2, ANKRD20A8P, ANKRD23, ANKRD24, ANKRD26, ANKRD27, ANKRD28, ANKRD33B, ANKRD34A, ANKRD35, ANKRD36, ANKRD36C, ANKRD39, ANKRD40, ANKRD42, ANKRD44, ANKRD46, ANKRD50, ANKRD52, ANKRD54, ANKRD6, ANKRD63, ANKRD7,
ANKS1A, ANKS1B, ANKS3, ANKS6, ANKUB1, ANKZF1, ANO10, ANO2, ANO6, ANO8, ANOS1, ANP32A, ANP32B, ANP32E, ANTKMT, ANTXR1, ANTXR2, ANXA11, ANXA2, ANXA2R, ANXA6, ANXA9, AOAH, AOPEP, AP1AR,
AP1B1, AP1G1, AP1M1, AP1S1, AP1S3, AP2A1, AP2A2, AP2B1, AP2M1, AP2S1, AP3B1, AP3B2, AP3D1, AP3M1, AP3M2, AP3S1, AP3S2, AP4B1, AP4E1, AP4M1, AP4S1, AP5S1, AP5Z1, APAF1, APBA1,
APBA3, APBB2, APBB3, APC, APC2, APEH, APEX1, APEX2, APH1A, APH1B, API5, APIP, APLP1, APLP2, APOBEC3C, APOBEC3D, APOBEC3F, APOBEC3G, APOBEC3H, APOL2, APOLD1, APOM, APOO, APOOL, APP,
APPL1, APPL2, APTX, AQP1, AQP4, AQP6, AQR, ARAF, ARAP1, ARAP3, ARB2A, ARC, ARCN1, ARF1, ARF3, ARF4, ARF5, ARF6, ARFGAP1, ARFGAP2, ARFGAP3, ARFGEF1, ARFGEF2, ARFIP1, ARFIP2,
ARFRP1, ARHGAP1, ARHGAP10, ARHGAP11A, ARHGAP11B, ARHGAP12, ARHGAP17, ARHGAP18, ARHGAP19, ARHGAP21, ARHGAP22, ARHGAP23, ARHGAP24, ARHGAP26, ARHGAP27, ARHGAP29, ARHGAP33, ARHGAP4, ARHGAP40, ARHGAP44, ARHGAP45, ARHGAP5, ARHGDIA, ARHGEF1, ARHGEF10L,
ARHGEF11, ARHGEF12, ARHGEF17, ARHGEF18, ARHGEF2, ARHGEF25, ARHGEF26, ARHGEF28, ARHGEF3, ARHGEF37, ARHGEF6, ARHGEF7, ARHGEF9, ARID1A, ARID1B, ARID3B, ARID4A, ARID4B, ARID5A, ARID5B, ARIH1, ARIH2OS, ARK2N, ARL13B, ARL14EP,
ARL16, ARL17A, ARL2BP, ARL3, ARL4A, ARL4D, ARL5A, ARL6IP1, ARL6IP4, ARL6IP5, ARL6IP6, ARL8A, ARL8B, ARMC3, ARMC5, ARMC6, ARMC7, ARMC9, ARMCX5, ARMCX6, ARMH1, ARMH4, ARNT, ARPC1A, ARPC2,
ARPC3, ARPC4, ARPC4-TTLL3, ARPC5, ARPC5L, ARPP19, ARPP21, ARRB1, ARRB2, ARRDC2, ARRDC3, ARSB, ARSG, ARSJ, ARSK, ART5, ARV1, ARVCF, ASAH1, ASAH2B, ASAP3, ASB1, ASB3, ASB6, ASB7,
ASB8, ASCC1, ASCC2, ASCC3, ASDURF, ASF1A, ASF1B, ASH1L, ASH2L, ASL, ASMTL, ASNS, ASNSD1, ASPHD1, ASPSCR1, ASRGL1, ASS1, ASTE1, ASTN2, ASXL1, ASXL2, ATAD1, ATAD2, ATAD2B, ATAD3A,
ATAD3B, ATAD5, ATAT1, ATE1, ATF1, ATF2, ATF3, ATF5, ATF6, ATF6B, ATF7, ATF7-NPFF, ATF7IP, ATF7IP2, ATG10, ATG101, ATG12, ATG13, ATG14, ATG16L1, ATG3, ATG4A, ATG4B, ATG4C, ATG5,
ATG7, ATG9A, ATIC, ATL1, ATL2, ATN1, ATOH7, ATOH8, ATOSA, ATOSB, ATOX1, ATP10D, ATP11A, ATP11B, ATP11C, ATP13A2, ATP13A3, ATP13A4, ATP1A1, ATP1A3, ATP1B1, ATP1B2, ATP1B3, ATP23, ATP2A2,
ATP2A3, ATP2B1, ATP2B4, ATP2C1, ATP4A, ATP5F1A, ATP5F1B, ATP5F1C, ATP5F1D, ATP5F1E, ATP5IF1, ATP5MC1, ATP5MC2, ATP5MC3, ATP5ME, ATP5MF, ATP5MF-PTCD1, ATP5MG, ATP5MJ, ATP5MK, ATP5PB, ATP5PD, ATP5PF, ATP5PO, ATP6AP1,
ATP6AP1L, ATP6V0A1, ATP6V0A2, ATP6V0B, ATP6V0E1, ATP6V0E2, ATP6V1A, ATP6V1C1, ATP6V1C2, ATP6V1D, ATP6V1F, ATP6V1G2, ATP6V1G2-DDX39B, ATP6V1H, ATP7B, ATP8A1, ATP8A2, ATP8B1, ATP8B2, ATP8B3, ATP8B4, ATP9B, ATPAF1, ATPAF2, ATRIP,
ATRN, ATRNL1, ATRX, ATXN10, ATXN1L, ATXN2, ATXN2L, ATXN3, ATXN7, ATXN7L1, ATXN7L2, ATXN7L3, ATXN7L3B, AUH, AUNIP, AUP1, AURKA, AURKAIP1, AURKB, AUTS2, AVL9, AVPI1, AXDND1, AXIN2, AXL,
AZIN1, AZIN2, B2M, B3GALNT1, B3GALNT2, B3GALT6, B3GAT3, B3GLCT, B3GNT4, B3GNT8, B4GALNT2, B4GALNT3, B4GALNT4, B4GALT3, B4GALT4, B4GALT5, B4GALT6, B4GALT7, B4GAT1, B9D1, BABAM1, BABAM2, BACE1, BACE2, BACH1,
BACH2, BAD, BAG1, BAG2, BAG3, BAG4, BAG5, BAG6, BAHCC1, BAHD1, BAIAP2, BAIAP2L1, BAIAP3, BAK1, BAMBI, BANF1, BAP1, BAP18, BARHL1, BARHL2, BARX1, BASP1, BATF2, BATF3, BAX,
BAZ1A, BAZ1B, BAZ2A, BAZ2B, BBC3, BBIP1, BBLN, BBS1, BBS10, BBS12, BBS2, BBS4, BBS7, BBS9, BBX, BCAP29, BCAP31, BCAR1, BCAR3, BCAS2, BCAS4, BCAT1, BCAT2, BCCIP, BCDIN3D,
BCKDHA, BCKDHB, BCKDK, BCL10, BCL11B, BCL2L1, BCL2L11, BCL2L12, BCL2L13, BCL2L2, BCL3, BCL6, BCL6B, BCL7A, BCL7B, BCL9, BCL9L, BCLAF1, BCOR, BCORL1, BCR, BCS1L, BDKRB2, BDP1, BECN1,
BEGAIN, BEND3, BEND4, BEND6, BEND7, BEST1, BEST3, BET1, BET1L, BEX3, BFAR, BFSP1, BHLHE23, BHLHE40, BHLHE41, BICD1, BICD2, BICDL1, BICRA, BICRAL, BID, BIN1, BIN3, BIRC5, BIRC6,
BIVM, BKGD, BLCAP, BLMH, BLOC1S1, BLOC1S2, BLOC1S3, BLOC1S4, BLOC1S5, BLOC1S5-TXNDC5, BLOC1S6, BLTP2, BLTP3A, BLVRA, BLVRB, BLZF1, BMAL2, BMF, BMI1, BMP1, BMP4, BMP6, BMP7, BMP8A, BMPER,
BMPR1A, BMPR1B, BMPR2, BMS1, BNC2, BNIP1, BNIP2, BNIP3, BNIP3L, BOC, BOD1, BOD1L1, BOLA1, BOLA3, BORCS5, BORCS7, BORCS7-ASMT, BORCS8, BPGM, BPHL, BPNT1, BPTF, BRAF, BRAP, BRAT1,
BRCA1, BRCC3, BRD10, BRD2, BRD3OS, BRD4, BRD8, BRD9, BRF1, BRF2, BRI3, BRI3BP, BRINP2, BRIP1, BRIX1, BRK1, BRME1, BRMS1, BRMS1L, BROX, BRPF1, BRPF3, BRWD1, BRWD3, BSG,
BTAF1, BTBD1, BTBD10, BTBD19, BTBD3, BTBD7, BTC, BTD, BTF3, BTF3L4, BTG1, BTG2, BTK, BTN2A1, BTRC, BUB1, BUB1B, BUB3, BUD13, BUD23, BUD31, BYSL, BZW1, BZW2, C10orf53,
C11orf24, C11orf65, C11orf68, C11orf96, C12orf42, C12orf43, C12orf57, C12orf76, C14orf119, C14orf39, C14orf93, C15orf40, C16orf86, C17orf58, C17orf67, C17orf75, C18orf32, C18orf54, C19orf12, C19orf25, C19orf38, C19orf44, C19orf47, C19orf48P, C19orf53,
C19orf81, C19orf84, C1D, C1GALT1, C1GALT1C1, C1GALT1C1L, C1orf116, C1orf122, C1orf159, C1orf167, C1orf174, C1orf198, C1orf21, C1orf216, C1orf35, C1orf50, C1orf53, C1orf56, C1orf74, C1QBP, C1QL1, C1QL2, C1QL3, C1QL4, C1QTNF1,
C1QTNF2, C1QTNF6, C2, C20orf96, C22orf23, C22orf39, C22orf46P, C2CD2L, C2CD5, C2orf42, C2orf76, C2orf81, C3orf38, C3orf80, C4orf33, C4orf36, C5AR1, C5orf15, C5orf22, C5orf24, C5orf34, C5orf47, C6orf118, C6orf136, C6orf47,
C6orf52, C6orf62, C6orf89, C7orf25, C8G, C8orf33, C8orf34, C8orf44, C8orf48, C8orf76, C8orf82, C8orf88, C9, C9orf43, C9orf72, C9orf78, CA11, CA13, CA2, CA5B, CA7, CAB39, CABCOCO1, CABIN1, CABLES1,
CABLES2, CABYR, CACFD1, CACHD1, CACNA1A, CACNA1G, CACNA2D1, CACNA2D2, CACNB1, CACNB2, CACNB3, CACNB4, CACNG8, CACTIN, CACUL1, CACYBP, CAD, CADPS2, CALCOCO1, CALD1, CALM1, CALM2, CALM3, CALR3, CALU,
CAMK1, CAMK1D, CAMK1G, CAMK2B, CAMK2D, CAMK2G, CAMK4, CAMKK1, CAMKK2, CAMKMT, CAMKV, CAMLG, CAMSAP1, CAMSAP2, CAMSAP3, CAMTA1, CAMTA2, CAND1, CAND2, CAP1, CAP2, CAPG, CAPN1, CAPN10, CAPN12,
CAPN15, CAPN7, CAPNS1, CAPRIN1, CAPRIN2, CAPS2, CAPSL, CAPZA1, CAPZA2, CAPZB, CARD10, CARD19, CARD8, CARINH, CARMIL1, CARMIL2, CARNMT1, CARNS1, CARS2, CASC3, CASD1, CASK, CASKIN2, CASP3, CASP7,
CASP8, CASP9, CAST, CASTOR1, CASTOR2, CASTOR3P, CASZ1, CAT, CATSPERD, CATSPERE, CATSPERG, CAV2, CBFA2T2, CBFB, CBLB, CBLL1, CBLN1, CBLN3, CBR1, CBR3, CBR4, CBX1, CBX2, CBX3, CBX4,
CBX5, CBX6, CBX7, CBX8, CBY1, CC2D1A, CC2D1B, CC2D2B, CCAR1, CCAR2, CCBE1, CCDC102B, CCDC106, CCDC107, CCDC112, CCDC117, CCDC12, CCDC120, CCDC121, CCDC122, CCDC124, CCDC125, CCDC126, CCDC127, CCDC134,
CCDC136, CCDC137, CCDC138, CCDC14, CCDC142, CCDC146, CCDC15, CCDC150, CCDC157, CCDC159, CCDC163, CCDC167, CCDC169, CCDC171, CCDC174, CCDC177, CCDC18, CCDC181, CCDC184, CCDC186, CCDC191, CCDC192, CCDC194, CCDC22, CCDC24,
CCDC25, CCDC28B, CCDC3, CCDC30, CCDC32, CCDC33, CCDC34, CCDC40, CCDC42, CCDC43, CCDC47, CCDC51, CCDC57, CCDC59, CCDC61, CCDC62, CCDC66, CCDC69, CCDC7, CCDC71L, CCDC77, CCDC8, CCDC82, CCDC85A, CCDC85C,
CCDC86, CCDC87, CCDC88A, CCDC88B, CCDC88C, CCDC9, CCDC90B, CCDC91, CCDC92, CCDC93, CCDC97, CCHCR1, CCL2, CCL27, CCL4, CCN1, CCN2, CCN3, CCNA2, CCNB1, CCNB1IP1, CCNB3, CCNC, CCND2, CCND3,
CCNE1, CCNF, CCNG2, CCNH, CCNI, CCNI2, CCNJ, CCNJL, CCNK, CCNL1, CCNL2, CCNO, CCNQ, CCNT1, CCNT2, CCNY, CCNYL1, CCP110, CCPG1, CCR10, CCS, CCSAP, CCT2, CCT3, CCT4,
CCT5, CCT6A, CCT6B, CCT7, CCT8, CCZ1, CCZ1B, CD151, CD163L1, CD164, CD177, CD24, CD274, CD276, CD2AP, CD2BP2, CD300LG, CD320, CD34, CD37, CD46, CD55, CD58, CD59, CD63,
CD68, CD72, CD79A, CD81, CD8A, CD9, CD99, CD99L2, CDADC1, CDAN1, CDC123, CDC14A, CDC16, CDC20, CDC25A, CDC25C, CDC27, CDC34, CDC37, CDC37L1, CDC40, CDC42, CDC42BPA, CDC42EP1, CDC42EP3,
CDC42EP4, CDC42EP5, CDC42SE1, CDC42SE2, CDC45, CDC50A, CDC5L, CDC6, CDC73, CDCA2, CDCA3, CDCA4, CDCA5, CDCA7, CDCA7L, CDCA8, CDH16, CDH23, CDH24, CDH3, CDHR2, CDHR3, CDIP1, CDIPT, CDK1,
CDK10, CDK11A, CDK12, CDK13, CDK14, CDK15, CDK18, CDK19, CDK2, CDK2AP1, CDK2AP2, CDK4, CDK5, CDK5RAP1, CDK5RAP2, CDK5RAP3, CDK6, CDK7, CDK8, CDK9, CDKAL1, CDKL2, CDKL3, CDKN1B, CDKN2AIP,
CDKN2C, CDKN2D, CDKN3, CDO1, CDON, CDPF1, CDR2, CDR2L, CDS2, CDT1, CDV3, CDYL, CDYL2, CEACAM21, CEBPA, CEBPD, CEBPZ, CECR2, CELA1, CELF2, CELF3, CELF4, CELF6, CELSR1, CELSR2,
CELSR3, CEMIP, CEMIP2, CEMP1, CENATAC, CEND1, CENPBD1P, CENPC, CENPI, CENPL, CENPM, CENPO, CENPP, CENPQ, CENPS, CENPS-CORT, CENPT, CENPU, CENPW, CENPX, CEP104, CEP120, CEP126, CEP128, CEP131,
CEP135, CEP15, CEP152, CEP162, CEP192, CEP20, CEP250, CEP290, CEP295, CEP41, CEP43, CEP44, CEP55, CEP57, CEP63, CEP68, CEP70, CEP76, CEP78, CEP83, CEP85, CEP85L, CEP89, CEP95, CEP97,
CEPT1, CERCAM, CERKL, CERS5, CERS6, CERT1, CES2, CES3, CETN2, CETN3, CFAP144, CFAP161, CFAP184, CFAP20, CFAP206, CFAP20DC, CFAP210, CFAP276, CFAP298, CFAP298-TCP10L, CFAP299, CFAP300, CFAP410, CFAP418, CFAP52,
CFAP53, CFAP61, CFAP69, CFAP70, CFAP73, CFAP90, CFAP99, CFDP1, CFL1, CFL2, CGB7, CGGBP1, CGN, CGNL1, CHAC1, CHAC2, CHAF1A, CHAF1B, CHAMP1, CHCHD1, CHCHD2, CHCHD4, CHCHD5, CHCHD6, CHCHD7,
CHCT1, CHD1, CHD2, CHD3, CHD4, CHD5, CHD6, CHD7, CHD8, CHD9, CHDH, CHEK2, CHERP, CHFR, CHGB, CHIC1, CHIT1, CHKA, CHKB, CHKB-CPT1B, CHLSN, CHM, CHML, CHMP1B, CHMP3,
CHMP4B, CHMP5, CHMP7, CHN1, CHN2, CHORDC1, CHP1, CHPF, CHPF2, CHRAC1, CHRD, CHRM3, CHRNA1, CHRNA7, CHRNB4, CHST10, CHST11, CHST15, CHST7, CHSY3, CHTF18, CHTF8, CHTOP, CHUK, CHURC1,
CHURC1-FNTB, CIAO1, CIAO2A, CIAO2B, CIAO3, CIAPIN1, CIART, CIB1, CIB2, CIBAR1, CIDEC, CILK1, CILP2, CIMIP5, CINP, CIP2A, CIPC, CIRBP, CIRSR, CISD2, CISD3, CISH, CIT, CITED1, CITED2,
CIZ1, CKAP2, CKAP2L, CKAP5, CKB, CKS1B, CKS2, CLASP1, CLASP2, CLASRP, CLBA1, CLCC1, CLCN2, CLCN3, CLCN5, CLCN6, CLCN7, CLCNKA, CLDN12, CLDN16, CLDN23, CLDN7, CLDND1, CLEC16A, CLHC1,
CLIC1, CLIC4, CLINT1, CLIP1, CLIP4, CLK1, CLK2, CLK3, CLK4, CLMP, CLN3, CLN5, CLN6, CLN8, CLNS1A, CLOCK, CLPB, CLPP, CLPTM1, CLPTM1L, CLPX, CLSTN1, CLSTN2, CLSTN3, CLTA,
CLTC, CLTCL1, CLUH, CLUL1, CLVS2, CLYBL, CMAS, CMC1, CMC4, CMIP, CMPK1, CMTM3, CMTR1, CMTR2, CNBD2, CNBP, CNDP2, CNEP1R1, CNGA1, CNGA4, CNIH1, CNIH3, CNIH4, CNKSR2, CNKSR3,
CNN2, CNN3, CNNM3, CNNM4, CNOT1, CNOT10, CNOT11, CNOT12, CNOT2, CNOT3, CNOT4, CNOT6, CNOT7, CNOT8, CNOT9, CNP, CNPPD1, CNPY4, CNR1, CNRIP1, CNST, CNTD1, CNTN1, CNTNAP1, CNTNAP2,
CNTNAP3, CNTRL, CNTROB, COA1, COA3, COA4, COA7, COA8, COASY, COBL, COBLL1, COCH, COG1, COG2, COG3, COG4, COG5, COG6, COG7, COG8, COIL, COL12A1, COL13A1, COL14A1, COL19A1,
COL1A1, COL25A1, COL2A1, COL4A3, COL4A4, COL4A5, COL4A6, COL5A1, COL6A1, COL9A2, COL9A3, COLGALT1, COMMD1, COMMD10, COMMD2, COMMD3, COMMD3-BMI1, COMMD4, COMMD5, COMMD6, COMMD7, COMMD8, COMMD9, COMT, COMTD1,
COPA, COPB1, COPB2, COPG1, COPG2, COPS2, COPS4, COPS5, COPS6, COPS7A, COPS7B, COPS8, COPS9, COPZ1, COQ10A, COQ10B, COQ2, COQ3, COQ4, COQ5, COQ6, COQ7, COQ8A, COQ8B, COQ9,
CORO1B, CORO1C, CORO6, CORO7, CORO7-PAM16, COTL1, COX10, COX11, COX14, COX15, COX16, COX17, COX19, COX20, COX4I1, COX5A, COX5B, COX6A1, COX6B1, COX6C, COX7A2, COX7A2L, CP, CPAMD8, CPAP,
CPD, CPE, CPEB1, CPEB2, CPEB3, CPEB4, CPLANE1, CPLANE2, CPLX2, CPM, CPNE1, CPNE3, CPNE5, CPNE8, CPPED1, CPQ, CPSF1, CPSF2, CPSF3, CPSF4, CPSF6, CPT2, CPVL, CRABP2, CRADD,
CRAMP1, CRAT, CRBN, CREB3, CREB3L2, CREB5, CREBRF, CREBZF, CRELD1, CRELD2, CREM, CRHR1, CRIM1, CRIPAK, CRIPT, CRISPLD1, CRK, CRKL, CRLS1, CRMP1, CRNKL1, CROCC, CROT, CRTAC1, CRTAP,
CRTC1, CRTC2, CRTC3, CRY1, CRYAB, CRYBG1, CRYBG2, CRYBG3, CRYZ, CRYZL1, CS, CSAD, CSDC2, CSE1L, CSF3R, CSGALNACT1, CSK, CSNK1A1, CSNK1D, CSNK1E, CSNK1G1, CSNK1G2, CSNK1G3, CSNK2A1, CSNK2A2,
CSNK2B, CSPG4, CSPP1, CSRNP2, CSRNP3, CSRP1, CSRP2, CSTB, CSTF1, CSTF3, CSTPP1, CT62, CTBP2, CTBS, CTC1, CTCF, CTDP1, CTDSP2, CTDSPL2, CTH, CTIF, CTNNA1, CTNNB1, CTNNBIP1, CTNNBL1,
CTNND1, CTNND2, CTNS, CTPS2, CTR9, CTSA, CTSB, CTSC, CTSH, CTSO, CTTNBP2, CTTNBP2NL, CTU1, CTU2, CUEDC1, CUEDC2, CUL1, CUL3, CUL4A, CUL4B, CUL7, CUTA, CUTC, CUX1, CUX2,
CWC15, CWC22, CWC25, CWC27, CWF19L2, CX3CL1, CXCL6, CXCR4, CXorf58, CXXC1, CXXC4, CXXC5, CYB561A3, CYB561D1, CYB561D2, CYB5A, CYB5B, CYB5D1, CYB5D2, CYB5R1, CYB5R2, CYB5R3, CYB5R5, CYBA, CYBC1,
CYC1, CYCS, CYFIP1, CYLD, CYP1A1, CYP1B1, CYP20A1, CYP24A1, CYP26A1, CYP2E1, CYP2J2, CYP2R1, CYP2S1, CYP39A1, CYP4V2, CYP51A1, CYREN, CYRIB, CYSTM1, CYTH1, CYTH2, CZIB, DAAM1, DAB1, DAB2,
DAB2IP, DACH1, DACH2, DACT1, DACT3, DAD1, DAG1, DAGLA, DAGLB, DALRD3, DAP, DAP3, DAPK1, DAPK2, DAPK3, DARS1, DARS2, DAW1, DAZAP1, DAZAP2, DBF4, DBF4B, DBI, DBNL, DBP,
DBT, DBX2, DCAF11, DCAF12, DCAF13, DCAF15, DCAF17, DCAF5, DCAF6, DCAF7, DCAF8, DCAKD, DCBLD1, DCBLD2, DCDC2B, DCHS2, DCK, DCLK1, DCLK2, DCLRE1A, DCLRE1B, DCLRE1C, DCP1A, DCP1B, DCP2,
DCPH1, DCTN1, DCTN2, DCTN3, DCTN4, DCTN5, DCTN6, DCTPP1, DCUN1D1, DCUN1D2, DCUN1D3, DCUN1D4, DCUN1D5, DCXR, DDA1, DDAH1, DDAH2, DDB1, DDB2, DDHD1, DDHD2, DDI2, DDIT3, DDIT4, DDN,
DDX1, DDX10, DDX11, DDX17, DDX18, DDX19A, DDX19B, DDX20, DDX23, DDX24, DDX25, DDX27, DDX31, DDX39A, DDX39B, DDX3X, DDX41, DDX42, DDX46, DDX47, DDX5, DDX50, DDX51, DDX52, DDX55,
DDX56, DDX59, DDX6, DDX60L, DEAF1, DECR2, DEDD, DEDD2, DEF8, DEGS1, DELE1, DEMA1, DENND10, DENND1B, DENND2B, DENND2C, DENND3, DENND4A, DENND4B, DENND4C, DENND5A, DENND5B, DENND6A, DENND6B, DEPDC1,
DEPDC1B, DEPDC4, DEPDC5, DEPP1, DEPTOR, DERA, DERL3, DERPC, DESI2, DET1, DEXI, DFFA, DFFB, DGAT1, DGAT2, DGCR2, DGCR6L, DGCR8, DGKA, DGKE, DGKG, DGKH, DGKQ, DGKZ, DGLUCY,
DGUOK, DHCR7, DHDDS, DHDH, DHFR, DHFR2, DHODH, DHRS11, DHRS12, DHRS13, DHRS3, DHRS4, DHRS7, DHTKD1, DHX16, DHX29, DHX30, DHX32, DHX33, DHX34, DHX35, DHX37, DHX38, DHX40, DHX57,
DHX8, DIABLO, DIAPH1, DIAPH3, DIDO1, DIP2A, DIP2C, DIPK1A, DIPK2A, DIS3, DIS3L, DIS3L2, DISP3, DIXDC1, DKC1, DKK1, DKKL1, DLAT, DLC1, DLD, DLEU1, DLG1, DLG3, DLG4, DLG5,
DLGAP4, DLL1, DLL3, DLX3, DLX5, DLX6, DMAC2L, DMAP1, DMC1, DMGDH, DMRT3, DMRTA1, DMTF1, DMTN, DMWD, DMXL1, DMXL2, DNA2, DNAAF1, DNAAF11, DNAAF19, DNAAF3, DNAAF4, DNAAF5, DNAAF8,
DNAH11, DNAH12, DNAH14, DNAH2, DNAH6, DNAI1, DNAI3, DNAI4, DNAI7, DNAJA1, DNAJA2, DNAJA3, DNAJB1, DNAJB11, DNAJB12, DNAJB14, DNAJB2, DNAJB4, DNAJB5, DNAJB6, DNAJB9, DNAJC1, DNAJC11, DNAJC13, DNAJC14,
DNAJC16, DNAJC17, DNAJC18, DNAJC19, DNAJC2, DNAJC21, DNAJC24, DNAJC25, DNAJC25-GNG10, DNAJC27, DNAJC28, DNAJC30, DNAJC5, DNAJC6, DNAJC7, DNAJC8, DNAJC9, DNAL1, DNASE1, DNASE2, DNER, DNM1, DNM1L, DNM2, DNM3,
DNMT1, DNPEP, DNTTIP1, DNTTIP2, DOC2A, DOCK1, DOCK11, DOCK5, DOCK6, DOCK9, DOHH, DOK4, DOLK, DOLPP1, DOP1A, DOP1B, DORIP1, DOT1L, DPAGT1, DPCD, DPF1, DPF2, DPF3, DPH1, DPH5,
DPH6, DPH7, DPM2, DPM3, DPP3, DPP8, DPP9, DPY19L2, DPY19L4, DPY30, DPYD, DPYSL2, DPYSL3, DPYSL5, DR1, DRAM1, DRAM2, DRAP1, DRC10, DRC12, DRC2, DRC3, DRC4, DRC7, DRC9,
DRD2, DRG1, DRG2, DROSHA, DSC2, DSCC1, DSE, DSEL, DSN1, DSP, DST, DSTN, DSTYK, DTD1, DTD2, DTL, DTNA, DTNB, DTWD1, DTWD2, DTX3, DUS1L, DUS2, DUS3L, DUS4L,
DUSP10, DUSP11, DUSP12, DUSP16, DUSP18, DUSP19, DUSP22, DUSP28, DUSP3, DUSP4, DUSP5, DUSP6, DUSP8, DUSP9, DUT, DVL2, DVL3, DXO, DYM, DYNC1H1, DYNC1I2, DYNC1LI1, DYNC2I1, DYNC2I2, DYNLL1,
DYNLRB2, DYNLT1, DYNLT2B, DYNLT3, DYNLT4, DYRK1A, DYRK1B, DYRK2, DYRK4, DZANK1, DZIP1, DZIP1L, DZIP3, E2F2, E2F3, E2F4, E2F5, E2F6, E2F7, E2F8, E4F1, EAF1, EAF2, EAPP, EARS2,
EBAG9, EBF1, EBF2, EBF3, EBP, ECD, ECE2, ECEL1, ECH1, ECHDC1, ECHDC3, ECI1, ECI2, ECPAS, ECSIT, ECT2, EDA, EDC3, EDC4, EDEM2, EDEM3, EDF1, EDIL3, EDN1, EDNRB,
EDRF1, EEA1, EED, EEF1A1, EEF1AKMT1, EEF1AKMT2, EEF1AKMT3, EEF1AKMT4, EEF1AKMT4-ECE2, EEF1D, EEF1E1, EEF1E1-BLOC1S5, EEF1G, EEF2, EEF2K, EEF2KMT, EEFSEC, EEIG1, EEIG2, EEPD1, EFCAB10, EFCAB14, EFCAB5, EFCAB6, EFEMP1,
EFEMP2, EFHB, EFHC1, EFHD1, EFNA3, EFNA4, EFNA5, EFNB1, EFNB3, EFR3A, EFR3B, EFTUD2, EGFLAM, EGLN2, EGR1, EGR3, EGR4, EHBP1, EHD1, EHD2, EHD4, EHHADH, EHMT1, EHMT2, EI24,
EID2B, EIF1, EIF1AD, EIF1AX, EIF1B, EIF2AK1, EIF2AK3, EIF2B1, EIF2B3, EIF2B4, EIF2B5, EIF2D, EIF2S1, EIF2S2, EIF2S3, EIF3A, EIF3B, EIF3D, EIF3E, EIF3F, EIF3G, EIF3H, EIF3J, EIF3K, EIF3L,
EIF3M, EIF4A1, EIF4A2, EIF4A3, EIF4B, EIF4E1B, EIF4E2, EIF4E3, EIF4EBP2, EIF4ENIF1, EIF4G2, EIF4G3, EIF4H, EIF5, EIF5A, EIF5B, EIF6, EIPR1, ELAC1, ELAC2, ELAPOR1, ELAPOR2, ELAVL1, ELAVL2, ELF1,
ELF2, ELK1, ELK4, ELL, ELL2, ELL3, ELMO1, ELMO2, ELMOD3, ELOA, ELOB, ELOC, ELOF1, ELOVL1, ELOVL5, ELOVL7, ELP1, ELP2, ELP3, ELP4, ELP6, ELSPBP1, EMB, EMC1, EMC10,
EMC3, EMC4, EMC6, EMC7, EMC8, EMD, EME2, EMG1, EML1, EML2, EML3, EML4, EML5, EML6, EMP2, EMP3, EMSY, EMX1, EMX2, EN2, ENAH, ENDOG, ENDOV, ENGASE, ENHO,
ENKD1, ENKUR, ENO1, ENO2, ENO3, ENOPH1, ENOX1, ENOX2, ENPP3, ENPP4, ENPP5, ENSA, ENTPD2, ENTPD6, ENTPD7, ENTPD8, ENTR1, ENTREP2, ENTREP3, ENY2, EOLA1, EOLA2, EOMES, EP300, EP400,
EP400P1, EPAS1, EPB41, EPB41L1, EPB41L2, EPB41L3, EPB41L4B, EPB41L5, EPC1, EPC2, EPCAM, EPDR1, EPG5, EPHA10, EPHA3, EPHA5, EPHA6, EPHA7, EPHB1, EPHB3, EPHB6, EPHX1, EPHX2, EPM2A, EPM2AIP1,
EPN2, EPOR, EPRS1, EPS15, EPS15L1, EPS8, EPS8L1, ERAL1, ERAP1, ERBB2, ERBB3, ERBIN, ERC1, ERC2, ERCC1, ERCC2, ERCC3, ERCC4, ERCC5, ERCC6, ERCC6L, ERCC6L2, ERCC8, ERF, ERG,
ERGIC1, ERGIC2, ERGIC3, ERH, ERI2, ERI3, ERICH1, ERICH6, ERLEC1, ERLIN1, ERMAP, ERMP1, ERO1A, ERO1B, ERP29, ERP44, ERRFI1, ERV3-1, ERVK3-1, ESAM, ESCO1, ESCO2, ESD, ESF1, ESM1,
ESPN, ESR1, ESRP2, ESRRA, ESRRB, ESYT1, ETF1, ETFA, ETFB, ETFBKMT, ETFDH, ETFRF1, ETHE1, ETNK2, ETS1, ETV1, ETV3, ETV4, ETV5, ETV6, EVA1A, EVA1C, EVI5, EVI5L, EVX1,
EWSR1, EXD1, EXD2, EXD3, EXO1, EXO5, EXOC1, EXOC1L, EXOC2, EXOC3, EXOC4, EXOC6B, EXOC7, EXOG, EXOSC1, EXOSC2, EXOSC3, EXOSC4, EXOSC5, EXOSC6, EXOSC7, EXOSC8, EXOSC9, EXPH5, EXT2,
EXTL2, EXTL3, EYA1, EYA2, EYA4, EZH1, EZH2, EZR, F11R, F8, FAAH, FAAH2, FAAP100, FAAP20, FAAP24, FABP3, FADD, FADS1, FADS2, FADS3, FAF1, FAHD2A, FAIM, FAIM2, FAM110A,
FAM111A, FAM111B, FAM114A2, FAM117A, FAM120AOS, FAM120B, FAM131A, FAM131B, FAM133A, FAM133B, FAM135A, FAM13A, FAM13C, FAM149B1, FAM156A, FAM162A, FAM167A, FAM168A, FAM171B, FAM174B, FAM184A, FAM185A, FAM187A, FAM193A, FAM193B,
FAM199X, FAM204A, FAM20A, FAM20B, FAM216A, FAM217B, FAM218A, FAM219A, FAM219B, FAM220A, FAM221A, FAM221B, FAM222A, FAM222B, FAM227A, FAM227B, FAM228B, FAM229B, FAM234A, FAM234B, FAM241B, FAM24B, FAM32A, FAM3C, FAM43A,
FAM47E, FAM53A, FAM53B, FAM53C, FAM76B, FAM81A, FAM86B1, FAM86B2, FAM89B, FAM8A1, FAN1, FANCA, FANCB, FANCC, FANCE, FANCG, FANCI, FANCL, FANCM, FANK1, FAR1, FAR2, FARP2, FARS2, FARSA,
FASN, FASTK, FASTKD1, FASTKD3, FASTKD4, FASTKD5, FAU, FAXC, FAXDC2, FBF1, FBH1, FBL, FBLIM1, FBLL1, FBN1, FBN3, FBRS, FBRSL1, FBXL14, FBXL15, FBXL17, FBXL18, FBXL19, FBXL20, FBXL4,
FBXL5, FBXL8, FBXL9P, FBXO10, FBXO11, FBXO15, FBXO16, FBXO2, FBXO21, FBXO24, FBXO25, FBXO27, FBXO28, FBXO30, FBXO31, FBXO33, FBXO34, FBXO36, FBXO38, FBXO4, FBXO41, FBXO42, FBXO45, FBXO46, FBXO5,
FBXO7, FBXO8, FBXW11, FBXW5, FBXW7, FBXW8, FCGRT, FCHO1, FCHO2, FCMR, FDFT1, FDPS, FDX2, FDXR, FEM1A, FEM1C, FEN1, FER, FES, FEZF1, FFAR4, FGD4, FGF1, FGF11, FGF12,
FGF13, FGF14, FGF18, FGF19, FGF20, FGF21, FGF5, FGF9, FGFBP3, FGFR1, FGFR1OP2, FGFR2, FGFR4, FGGY, FH, FHIP1A, FHIP1B, FHIP2B, FHIT, FHL2, FHOD1, FHOD3, FIBP, FICD, FIG4,
FIGN, FIGNL1, FILIP1, FIP1L1, FIRRM, FIS1, FITM2, FIZ1, FJX1, FKBP10, FKBP11, FKBP14, FKBP15, FKBP1A, FKBP1B, FKBP2, FKBP3, FKBP4, FKBP5, FKBP7, FKBP8, FKBPL, FKTN, FLACC1, FLAD1,
FLCN, FLI1, FLOT2, FLRT3, FLT3, FLT3LG, FLVCR1, FLYWCH1, FLYWCH2, FMC1, FMN1, FMN2, FMNL2, FMNL3, FN3KRP, FNBP1, FNBP4, FNDC3A, FNDC3B, FNDC5, FNIP2, FNTA, FNTB, FOS, FOSB,
FOSL1, FOSL2, FOXA1, FOXA3, FOXB1, FOXC2, FOXF1, FOXF2, FOXG1, FOXJ2, FOXJ3, FOXK2, FOXM1, FOXN2, FOXN3, FOXO3, FOXO4, FOXO6, FOXP1, FOXP2, FOXP4, FOXQ1, FPGS, FPGT, FRA10AC1,
FRAS1, FRAT1, FREM2, FRG1, FRMD3, FRMD4A, FRMD4B, FRMD5, FRMD6, FRMPD4, FRS2, FRS3, FRYL, FSAF1, FSBP, FSCN1, FSD1, FSD1L, FST, FSTL3, FTH1, FTL, FTO, FTSJ1, FTSJ3,
FUBP1, FUBP3, FUCA1, FUCA2, FUNDC1, FUNDC2, FURIN, FUS, FUT8, FUZ, FXR1, FXR2, FXYD5, FXYD7, FYCO1, FYN, FYRD1, FYTTD1, FZD1, FZD2, FZD3, FZD5, FZD6, FZD7, FZD9,
FZR1, G3BP2, G6PC3, GAB1, GAB3, GABARAP, GABARAPL1, GABARAPL2, GABBR1, GABBR2, GABPA, GABPB1, GABPB2, GABRQ, GAD1, GADD45A, GADD45G, GADD45GIP1, GAK, GAL3ST4, GALC, GALE, GALK1, GALK2, GALNT1,
GALNT10, GALNT13, GALNT14, GALNT16, GALNT18, GALNT2, GALNT3, GALNT4, GALNT6, GALNT7, GALNT9, GALNTL5, GALT, GAN, GANAB, GANC, GAPDH, GAPVD1, GAR1, GAREM1, GAREM2, GARIN5A, GARNL3, GARRE1, GART,
GAS1, GAS2, GAS2L1, GAS2L3, GAS7, GATA2, GATA3, GATA4, GATA6, GATAD1, GATAD2A, GATAD2B, GATB, GATC, GATM, GBA1, GBA2, GBF1, GBX2, GCA, GCAT, GCC1, GCC2, GCDH, GCFC2,
GCGR, GCHFR, GCLC, GCLM, GCN1, GCNT1, GCNT2, GCSH, GDAP1, GDAP2, GDE1, GDF11, GDF15, GDF5, GDF9, GDI1, GDNF, GDPD1, GDPD2, GDPD5, GDPGP1, GEMIN2, GEMIN4, GEMIN5, GEMIN6,
GEMIN7, GEMIN8, GET1, GET3, GET4, GFI1, GFI1B, GFM1, GFM2, GFOD1, GFOD2, GFPT1, GFPT2, GFRA1, GFRA2, GGA1, GGA2, GGA3, GGACT, GGCT, GGN, GGNBP2, GGPS1, GGT1, GGT7,
GHDC, GHITM, GHR, GID4, GID8, GIN1, GINM1, GINS1, GINS2, GINS3, GINS4, GIPC1, GIPC2, GIPR, GIT2, GJA1, GJA3, GJB2, GJC1, GJC3, GK, GLA, GLB1, GLB1L, GLB1L3,
GLCCI1, GLCE, GLDC, GLE1, GLG1, GLI1, GLI2, GLI3, GLI4, GLIPR1L2, GLIPR2, GLIS2, GLIS3, GLMN, GLMP, GLO1, GLOD4, GLRX2, GLRX3, GLRX5, GLS, GLS2, GLT8D1, GLT8D2, GLTP,
GLUD1, GLUL, GLYATL1, GLYR1, GM2A, GMCL1, GMDS, GMEB1, GMEB2, GMFB, GMIP, GMNN, GMPPA, GMPPB, GMPR, GNA11, GNA12, GNA13, GNAI2, GNAI3, GNAL, GNAQ, GNAZ, GNB1, GNB2,
GNB5, GNE, GNG12, GNG5, GNGT1, GNL1, GNL3, GNPAT, GNPDA2, GNPNAT1, GNPTAB, GNPTG, GNS, GOLGA1, GOLGA3, GOLGA5, GOLGA7, GOLGA8B, GOLIM4, GOLM2, GOLPH3, GOLPH3L, GON4L, GON7, GOPC,
GORASP1, GOSR1, GOSR2, GOT2, GPALPP1, GPAM, GPANK1, GPATCH2, GPATCH2L, GPATCH3, GPATCH4, GPATCH8, GPBP1, GPBP1L1, GPC2, GPC6, GPCPD1, GPER1, GPHN, GPHRA, GPHRB, GPI, GPLD1, GPN1, GPN3,
GPNMB, GPR107, GPR108, GPR137, GPR137C, GPR146, GPR149, GPR158, GPR160, GPR162, GPR176, GPR180, GPR21, GPR27, GPR3, GPR37, GPR39, GPR42, GPR6, GPR63, GPR85, GPRASP2, GPRASP3, GPRC5A, GPRC5C
